congenital disorder of glycosylation Id
Danio rerio, Alliance of Genome Resources disease annotations

A congenital disorder of glycosylation I that is characterized by severe neurologic involvement associated with dysmorphism and visual impairment and has material basis in homozygous or compound heterozygous mutation in the ALG3 gene on chromosome 3q27.

Identifier: DOID:0080556
Synonyms: ALG3-CONGENITAL DISORDER OF GLYCOSYLATION; ALG3-RELATED CONDITION; carbohydrate-deficient glycoprotein syndrome, type 4; CARBOHYDRATE-DEFICIENT GLYCOPROTEIN SYNDROME, TYPE IV; CDG1D; CDG Id
Parent terms: is a congenital disorder of glycosylation type I; is a autosomal recessive disease
Evidence codes: IEA electronic annotation

Associated genes (1):
- alg3 (ALG3 alpha-1,3- mannosyltransferase): implicated via orthology, IEA based on ALG3 (Hsa), ALG3 (Sce)
